# hsa-miR-3146

Organism: Homo sapiens
Source: ENCORI (starBase), predicted sites supported by Argonaute CLIP-seq

Targets (306):
XPO7, DCAF10, PHC3, GDAP1, FZD6, ZBTB38, ETS1, UFM1, ABCC5, FBXO3, ELK3, POLK, BPNT2, LNPK, HIVEP1, EIF1AX, MTURN, KIF5C, RC3H2, SIN3A, SLC25A36, ALG11, SUMO1, AASDHPPT, SEC62,
MON1B, HELZ, CENPL, DPY19L1, STX12, HNRNPA3, FAM199X, CUL5, MAN1A2, SOX11, PDLIM5, UBP1, SPOCK3, SCN9A, ZMYND8, FBXL3, GCNT2, C4orf46, TNRC6B, NSD3, UGDH, PCNP, TCEA1, TENT5A, GLS,
BNIP3L, COL25A1, VMA21, BAZ2B, ELOC, GTF2A1, ZBTB18, EI24, PCMTD2, HYCC2, RALGAPA1, KHDRBS1, RCN2, UBXN2A, CRK, ATF2, ITPRID2, LAMP2, GOLPH3, PPP1R15B, ARL6IP5, TNFAIP8, CACNB4, NET1, YAP1,
DNAJC6, BAG2, TPP1, SH3PXD2A, MAST4, FOS, TMEM65, MAP4K3, TMTC3, SETD2, PLCB1, CRTC2, PGM2L1, IRF2BP2, CLOCK, NCOA3, BTBD10, PAWR, CD274, KLHL23, RAP1B, FGD4, HNRNPH1, PCMTD1, TYW3,
DYRK2, ERBB4, PALLD, UBE3C, RNF11, EPHA7, FBXO11, ZNF91, FNIP2, SNX13, CLDN1, PTPN1, MIER1, PCMT1, PRKAR1A, CCAR1, EIF5A2, RANBP9, ARL5A, CALD1, MARCKS, PI15, SUZ12, TSC22D2, MED1,
XIAP, ZNF254, KIAA0408, TLR6, TRIM2, BTAF1, ITGA6, VTI1B, MICU3, PAPOLG, TWSG1, MAP3K7, ANKH, PUM1, PHACTR4, CTHRC1, ARSD, ANXA5, SORT1, NRP2, PRPF38B, KDSR, GLUL, AL096711.2, PJA2,
NAA15, KBTBD2, ARHGAP18, CDC73, TCF12, EIF4A2, TOR1AIP2, RRP1B, CPEB4, DESI2, UTP14C, KLHL15, PTBP3, RNF38, PTGIS, SMU1, ZC3H6, MRPL42, ZNF624, CCDC6, KRAS, SMAD2, ZNF367, MGA, COL8A1,
YOD1, NUCKS1, PPM1A, ARL6IP1, TMEM196, BACH1, SRSF3, PSIP1, ZNF704, TAOK1, DDAH1, TBR1, UNKL, THBS1, ARHGAP32, ITGA1, ATRX, PEA15, CAP1, VWA8, ZEB1, MAT2A, PKN2, ZMYM2, FOXN3,
NIPA1, DSG2, TGOLN2, RBM7, DDIT4, LIX1, ATP6V1C1, FAM8A1, PSD3, WBP4, RAB10, CAMK2G, TSPAN7, LMBRD2, GNA12, JCHAIN, NPTN, PGAP1, SYT1, RSF1, YME1L1, FAM76B, SOCS4, ZFP14, CELF2,
POU2F1, JARID2, SNAP25, TSNAX, PRKAA2, PPP2R2A, RAPH1, SESN3, SSR1, NIFK, CDKN3, TAF9B, NUFIP2, PDE1C, NUDT21, RRP15, SYNCRIP, BACE1, ARL10, UBE2H, CDK6, RAB11FIP2, CPSF6, RAB11A, HNRNPF,
NECAB1, ARK2N, SOX4, TCF7L2, XRN1, ARMC8, SMAD9, C19orf12, ADAMTS4, ZBTB34, ZNF507, CCNYL1, FEM1C, RAB22A, FAM3C, REST, VMP1, DDI2, DCTN6, IQGAP1, PTEN, KIDINS220, PTGR3, SLC35B4, RAB14,
DPP10, SKAP2, ZFP91, ZNF37A, DSN1, NAF1, SPOCK1, SLC5A3, TNPO1, APPBP2, PCDH9, FRS2, CREBRF, SLC30A1, JCAD, ARL5B, LCORL, IARS1, CCND2, LHFPL2, GLCCI1, RORA, KMT2C, TSPAN9, RSRP1,
ATXN7L3B, TBC1D4, NEMP1, ABT1, PABPC4L, PTAR1
